Organism: Arabidopsis thaliana
Source: Gene Ontology annotations
Aspect: biological process
Evidence codes: IEA electronic annotation; IMP mutant phenotype

Genes annotated directly (4):
- CO (B-box type zinc finger protein with CCT domain-containing protein): acts upstream of or within, IMP PMID:18667727
- FAR1: acts upstream of or within, IMP PMID:10444599
- FHY1: acts upstream of or within, IMP PMID:30256472
- LAF1 (myb domain protein 18): acts upstream of or within, IMP PMID:11581165

Genes annotated directly: involved in, IEA (5):
PHYA, PHYB, PHYC, PHYD, PHYE

GO term: far-red light signaling pathway
The series of molecular signals initiated upon sensing of far red light by a photoreceptor molecule. Far red light is electromagnetic radiation of wavelength 700-800nm. An example of this response is seen at the beginning of many plant species developmental stages. These include germination, and the point when cotyledon expansion is triggered. In certain species these processes take place in response to absorption of red light by the pigment molecule phytochrome, but the signal can be reversed by exposure to far red light. During the initial phase the phytochrome molecule is only present in the red light absorbing form, but on absorption of red light it changes to a far red light absorbing form, triggering progress through development. An immediate short period of exposure to far red light entirely returns the pigment to its initial state and prevents triggering of the developmental process. A thirty minute break between red and subsequent far red light exposure renders the red light effect irreversible, and development then occurs regardless of whether far red light exposure subsequently occurs.
Identifier: GO:0010018
Synonyms: far red light signalling pathway; far red signaling pathway; far-red light signal transduction
Parent terms: is a red or far-red light signaling pathway; is a cellular response to far red light
